Organism: Mus musculus (genes given as human orthologs)
Source: Harmonizome dataset MPO Gene-Phenotype Associations
Set type: phenotype
Association: gene-phenotype associations from phenotyping studies of knockout mice
Measurement: association by various assays depending on phenotype

Genes (188):
FGFRL1, RFX4, SOX2, TAL2, E2F5, DPCD, EN1, IFT172, CHL1, KIF19, HSD17B2, PSAP, UCHL5, TGIF1, NFIX, SCRIB, ATF2, LRP8, ATXN1L, ATXN1, CHD7, NAPA, PPARD, EMX2, LUZP1,
MAPK8IP3, NPAS3, CFL1, SLX4, SLC17A6, LBR, ANP32B, LRP2, OTC, PHGDH, MYCBP2, MKS1, KIDINS220, IGF2BP1, KIF2A, TMEM67, FGFR2, ASPM, CACNA1C, TP73, AK8, ARX, MARCKS, CD247, PAFAH1B1,
PRNP, ASPA, NFIA, RPGRIP1L, AGA, OPHN1, SPTAN1, COL4A1, MDM4, APAF1, FOXC1, MKKS, GDF7, AKT3, BRD7, KDM2B, DSCAM, DNAI1, SPAG6, LATS2, TP53BP2, EIF4H, GLI3, PFDN5, RB1,
ZIC5, HSF2, PSEN1, MAP1B, CASP9, CLIP2, NEK1, NFIB, DLG5, CDK5RAP2, PAK1IP1, ARHGAP35, HSF1, SMPD1, RND3, TUBB2B, MSX1, L1CAM, PROS1, LIPA, BBS1, NCOR1, TEAD1, CCR6, VAC14,
ARHGAP5, MANBA, SLC4A10, ZNF423, CABLES1, ULK4, NME7, ZIC2, FOXJ1, ID4, CELSR2, BBS2, OTX1, PHOX2B, WASF2, TSKU, NR2E1, HYDIN, ITGB8, SPEF2, COL18A1, FES, SLC25A19, NCOA6, EFHC1,
JAM3, PLXNB2, PATZ1, CDON, OTX2, POMGNT1, SLC29A4, PAX3, BBS4, SDCCAG8, PTPN9, MBOAT7, TRIM71, SMARCC1, FZD3, PAX2, WASF1, CP, RPS6KA5, B4GALT2, ANK2, MYH10, ITGB1, VANGL2, DNAAF2,
GSX2, CDK5R1, BASP1, DLL3, MSI1, CLCN3, SCN8A, VCL, DHCR7, SOX3, LHX5, ARNT2, NRDC, DNAH5, ARL6, CHN1, AP4E1, LLGL1, RPS7, AK7, NEU1, PKD1, ERBB3, PDE11A, USP18,
SLC25A12, SRGAP3, GBX2, FKRP, MARCKSL1, HTT, ATP1B2, PRDM16, ATAT1, FUZ, ADGRA2, OTP, TDO2

Gene set: abnormal brain ventricle morphology
any structural anomaly of the system of four communicating cavities within the brain that are continuous with the central canal of the spinal cord (Mammalian Phenotype Ontology, MP_0000822)
Link: http://www.informatics.jax.org/searches/Phat.cgi?id=MP:0000822
